microRNA: hsa-miR-152-3p (part 1 of 2)
Species: Homo sapiens
Database: DIANA-TarBase v9

Targets supported by CLASH (1):
- R3HCC1L (R3H domain and coiled-coil containing 1 like)

Targets supported by Chimeric fragments (1):
- POLDIP2 (DNA polymerase delta interacting protein 2)

Targets supported by Chimeric fragments, PAR-CLIP (2):
PLAG1, TNRC6A

Targets supported by HITS-CLIP (2081):
A2M, AAMP, ABAT, ABCA2, ABCB1, ABCC10, ABCC4, ABCC5, ABCC9, ABCD3, ABCG2, ABHD6, ABL2, ABRACL, ABRAXAS1, ACACA, ACAP2, ACO2, ACOX1, ACSBG1, ACSL1, ACSL4, ACSL6, ACTR8, ACVR1,
ACVR1C, ACVRL1, ADAM22, ADAM9, ADAMTS9, ADARB1, ADAT1, ADCK1, ADCY2, ADCY9, ADD2, ADD3, ADGRB3, ADGRF5, ADGRL3, ADGRL4, ADIPOR2, ADO, ADORA2B, ADRA2A, AFF1, AFF2, AFF3, AFF4, AFP,
AGAP1, AGGF1, AGK, AGPAT1, AGTPBP1, AHCTF1, AHCYL1, AHDC1, AHI1, AJAP1, AJUBA, AK5, AKAP13, AKAP5, AKAP6, AKAP8, ALCAM, ALDH4A1, ALDH5A1, ALDOA, ALG14, ALG8, ALG9, ALKBH5, ALKBH8,
AMBRA1, AMER1, AMFR, AMOT, AMY2B, ANAPC11, ANAPC7, ANK2, ANKH, ANKLE2, ANKRD12, ANKRD17, ANKRD28, ANKRD36, ANKRD42, ANKRD44, ANKS1A, ANLN, ANXA11, AP1G1, AP2A2, AP2B1, AP3B1, AP3D1, AP4M1,
AP5M1, APLP2, APOH, APPBP2, APTX, AQR, ARAP2, ARB2A, ARFGAP2, ARFGEF1, ARFGEF3, ARFIP1, ARHGAP17, ARHGAP27, ARHGAP35, ARHGAP36, ARHGAP42, ARHGEF11, ARHGEF17, ARHGEF4, ARID1B, ARID2, ARIH1, ARK2N, ARL2BP,
ARMC10, ARMCX2, ARNT2, ARPC2, ARPC5, ARX, ASAP1, ASAP2, ASB18, ASPH, ASPN, ASTE1, ASTN1, ASTN2, ASXL2, ASXL3, ATE1, ATF2, ATG14, ATG2B, ATG4B, ATL2, ATM, ATN1, ATP11A,
ATP11B, ATP13A1, ATP1A1, ATP1A2, ATP1A3, ATP1B1, ATP1B2, ATP2B2, ATP2B3, ATP2B4, ATP5F1E, ATP6AP2, ATP6V0A1, ATP6V1G2-DDX39B, ATP8A1, ATP8A2, ATP8B2, ATP9A, ATP9B, ATR, ATRN, ATRNL1, ATXN1, ATXN2, ATXN2L,
AVL9, AXIN1, AXL, B3GALT1, B3GAT3, B3GNT6, B4GALT2, B4GALT6, BACH2, BAG5, BAG6, BAZ1A, BBC3, BBS2, BCAS1, BCAS3, BCAT1, BCL11B, BCL2L2-PABPN1, BCL6, BECN1, BEX3, BGN, BHLHE41, BICC1,
BIRC5, BKGD, BLOC1S1, BLOC1S2, BLTP1, BLTP3A, BMI1, BMP2K, BMPR2, BNC1, BNIP2, BOK, BRAF, BRCA2, BRD2, BRIP1, BRSK2, BRWD1, BSG, BSN, BTBD6, BTF3L4, BTG1, BTRC, BUB3,
C11orf87, C1orf115, C1orf56, C1S, C21orf58, C22orf39, C2CD5, C2orf68, C3, C3orf70, C4B, C6orf62, C6orf89, CA12, CABIN1, CABLES2, CABP7, CACNA1H, CACNA2D1, CACNB2, CACNG8, CADM2, CADPS2, CALM1, CAMLG,
CAMTA1, CANT1, CAPN7, CAPRIN1, CARNMT1, CASKIN1, CASKIN2, CAT, CAV1, CBL, CBX5, CC2D1B, CCDC126, CCDC186, CCDC6, CCDC88A, CCND3, CCNE2, CCNI, CCNT2, CCNY, CCP110, CCSER2, CCT4, CCT7,
CD200, CD248, CD2AP, CD34, CD44, CD46, CD47, CD58, CDC14A, CDC16, CDC27, CDC37, CDC42BPA, CDC42BPB, CDC42EP4, CDH13, CDH7, CDK1, CDK13, CDK14, CDK18, CDK19, CDK9, CDKL2, CDKN2AIP,
CDON, CDS1, CEBPG, CELF1, CELF4, CEMIP2, CENPI, CEP104, CEP192, CEP55, CEPT1, CERS2, CETN2, CETN3, CHD2, CHD5, CHD6, CHI3L1, CHIC1, CHMP3, CHMP5, CHN1, CHPT1, CHST15, CIAO1,
CISD3, CIT, CITED2, CKB, CLCN4, CLIP2, CLMP, CLPB, CLSTN3, CLVS2, CMBL, CMTM6, CNDP2, CNIH1, CNN3, CNOT11, CNOT2, CNOT9, CNPY3, CNTN1, CNTN4, CNTNAP2, CNTNAP5, COCH, COG3,
COG6, COL12A1, COL18A1, COL1A2, COL4A1, COL4A2, COL5A1, COMMD3-BMI1, COPA, COPB2, COPG2, COPS7A, COQ10A, CORO2A, COX17, CPEB2, CPLX2, CPNE6, CPNE7, CPNE8, CPS1, CPSF1, CPSF3, CPSF6, CPTP,
CRACD, CRELD1, CRIM1, CRKL, CRLS1, CRNKL1, CRTC1, CSE1L, CSF1, CSGALNACT1, CSPG4, CSTF1, CSTF3, CTBP2, CTDSPL2, CTNNA2, CTNND1, CTNND2, CTPS1, CUL1, CUL4A, CUL4B, CUL5, CUZD1, CX3CL1,
CXCL12, CYBC1, CYLD, CYRIA, CYRIB, CZIB, DAAM1, DACH1, DAD1, DAGLB, DAPK3, DCAF1, DCAF12, DCBLD2, DCC, DCLK1, DCPH1, DCTN4, DCTN5, DCTPP1, DCUN1D4, DCUN1D5, DDAH1, DDOST, DDR1,
DDX17, DDX21, DDX41, DDX6, DDX60, DEK, DENND2B, DENND4C, DENND5B, DERL1, DGKI, DGLUCY, DHCR24, DHDDS, DHX15, DHX40, DHX8, DHX9, DIABLO, DIP2C, DIPK1B, DISP3, DKK1, DLC1, DLG2,
DLG3, DLG4, DLGAP1, DLGAP2, DLST, DMD, DMPK, DMRTA2, DMXL1, DMXL2, DNAAF9, DNAJB12, DNAJB9, DNAJC10, DNAJC11, DNAJC28, DNAJC3, DNM1, DNM2, DNM3, DOCK1, DOCK3, DOCK4, DOCK5, DOCK6,
DOK5, DOP1A, DORIP1, DPAGT1, DPH1, DPP9, DPY19L4, DPYD, DSP, DST, DSTYK, DTNA, DUSP14, DUSP2, DUSP28, DUSP4, DUSP6, DUT, DYNC1H1, DYNC2H1, DYNC2I1, DYNC2I2, DYRK1A, DYRK2, E2F1,
EAPP, ECHS1, ECI2, ECT2, EDC4, EDEM2, EDEM3, EDNRA, EEA1, EEF2K, EEIG1, EFEMP1, EFL1, EFNA2, EFNA3, EFNA4-EFNA3, EFNA5, EFNB2, EGFR, EHD4, EIF2A, EIF2B1, EIF2S3, EIF3A, EIF3C,
EIF3L, EIF4ENIF1, EIF5, EIPR1, ELAC2, ELAVL1, ELMOD1, ELOVL1, ELOVL5, ELP2, EMC1, EMC2, EMC3, EMG1, EML5, EMP1, EMSY, ENAH, ENDOD1, ENG, ENO1, ENO2, ENSG00000251537, ENSG00000254553, ENSG00000255439,
ENSG00000255835, ENSG00000256861, ENSG00000258064, ENSG00000258465, ENSG00000258529, ENSG00000258881, ENSG00000259371, ENSG00000259529, ENSG00000260537, ENSG00000266302, ENSG00000267261, ENSG00000267699, ENSG00000272897, ENSG00000273217, ENSG00000281938, ENSG00000282988, ENSG00000283563, ENSG00000283761, ENSG00000283765, ENSG00000284057, ENSG00000285130, ENSG00000285238, ENSG00000285505, ENSG00000285635, ENSG00000285779,
ENSG00000285897, ENSG00000285991, ENSG00000286231, ENSG00000286235, ENSG00000288000, ENSG00000288550, ENSG00000288591, ENSG00000288725, ENSG00000289694, ENSG00000289697, ENSG00000289720, ENSG00000290230, ENTPD6, EOLA2, EPAS1, EPB41L5, EPC2, EPDR1, EPHA6, EPHX1, EPM2AIP1, EPS15, ERBB3, ERC1, ERC2,
ERICH3, ERLIN1, ERMARD, ERMN, ERMP1, ERO1A, ERP44, ESCO1, ESCO2, ESD, ESRP1, ESRP2, ESRRG, ESYT1, ETS1, ETV1, ETV3, EVI5, EWSR1, EXOC2, EXOC5, EXOC6B, EXOSC4, EXTL3, EYA3,
F13A1, FAABTP, FADS1, FADS2, FAM120AOS, FAM168B, FAM186B, FAM199X, FAM20A, FAM20B, FAM222B, FAM24B-CUZD1, FAM53B, FAM78B, FAM89B, FANCL, FAR1, FARSA, FASTKD2, FASTKD5, FAT1, FAT3, FAT4, FAXC, FBN1,
FBN2, FBXL16, FBXL19, FBXL4, FBXO25, FBXO33, FBXW11, FCF1, FEM1A, FER, FERRY3, FEZ1, FEZ2, FGF1, FGF2, FGF9, FGFR1OP2, FJX1, FKBP15, FLAD1, FLII, FLNC, FLOT1, FLVCR1, FMNL2,
FMOD, FN1, FNBP1, FNBP1L, FNDC4, FNDC5, FOCAD, FOXK2, FOXM1, FOXP1, FPR1, FREM2, FRMD6, FRRS1L, FRS2, FRYL, FRZB, FSD1L, FSTL1, FUBP1, FUCA1, FZD3, GABARAPL1, GABRA2, GABRA3,
GABRA4, GABRB1, GABRB2, GABRB3, GABRG1, GABRQ, GABRR2, GADD45GIP1, GALNT7, GANAB, GAPVD1, GAREM1, GARRE1, GART, GAS6, GAS7, GASK1B, GBF1, GCC2, GCH1, GCN1, GDA, GDF15, GET3, GET4,
GFRA1, GGCX, GGNBP2, GIN1, GINM1, GIPC1, GLE1, GLI4, GLIS2, GLRB, GLRX3, GLS, GLYCTK, GM2A, GMFB, GMPPA, GMPPB, GMPS, GNAI1, GNB2, GNB4, GNB5, GNE, GOLGA2, GOLGA5,
GOLGA8A, GOLIM4, GOLPH3L, GORASP2, GOSR1, GOT1, GOT2, GPAT3, GPAT4, GPATCH2L, GPCPD1, GPM6A, GPR137C, GPR158, GPR161, GPR19, GPR3, GPR37L1, GPR83, GPRC5B, GRAMD1B, GREB1, GRHL1, GRIA1, GRIA2,
GRIA3, GRIN2A, GRIN2B, GRK3, GRM3, GRN, GRSF1, GSN, GSPT1, GSPT2, GSTO2, GTF3C3, GUCY1A1, GYS1, H2AC7, H3C3, H4C8, HACD2, HACD3, HADHA, HAPLN4, HCK, HDAC9, HDHD2, HEATR1,
HEATR6, HECA, HECTD1, HECTD4, HEG1, HELB, HELLS, HELZ, HERC2, HEY1, HIC2, HID1, HIF1A, HIF1AN, HIP1, HIPK2, HLA-DQB1, HM13, HMCN1, HMGA2, HMGCS1, HMGXB3, HNRNPD, HNRNPH3, HNRNPL,
HNRNPM, HNRNPUL1, HOMER1, HOXC8, HPS1, HPX, HSDL1, HSPA4, HSPA4L, HSPA9, HSPG2, HTR2A, HTR5A, HTT, IBTK, ICA1L, ICAM1, IDE, IDH3G, IFT22, IFT54, IFT88, IGF2BP3, IGF2R, IGSF11,
IKZF4, IL17RD, IL1A, IL1RAPL1, IL33, IL6ST, ILK, INAFM2, INO80B-WBP1, INPP5A, INPP5F, INPPL1, INSIG2, INSR, INTS1, INTS2, IPMK, IPO13, IPO5, IPO7, IPO8, IQCJ-SCHIP1, IQGAP1, IQGAP2, IREB2,
IRF2BPL, IRF6, IRX4, ISCA1, ISOC1, ITFG1, ITGA1, ITGA11, ITGA2, ITGA5, ITGA9, ITGAV, ITGB4, ITGB5, ITPKB, ITPR2, JADE2, JAGN1, JAM2, JAM3, JARID2, JDP2, JOSD1, JPH1, JUNB,
KALRN, KARS1, KAT5, KCNA1, KCNAB1, KCND3, KCNH7, KCNJ4, KCNJ9, KCNK10, KCNMA1, KCNN3, KCNQ2, KCNQ5, KCNS2, KCNT1, KCNV1, KCTD1, KDM1B, KDM2B, KDM3A, KDM5D, KDM6A, KDM7A, KDSR,
KIAA0040, KIAA0232, KIAA0825, KIAA1217, KIAA1549, KIAA1549L, KIAA1671, KIF14, KIF1B, KIF21A, KIF21B, KIF27, KIF3B, KIF5A, KIF5C, KIFAP3, KITLG, KLC2, KLF4, KLF7, KLHL11, KLHL13, KLHL24, KLHL28, KLHL4,
KLHL5, KMT2A, KMT2D, KSR1, L2HGDH, LAMA2, LAMA4, LAMB2, LAMP5, LAPTM4A, LARS1, LASP1NB, LCLAT1, LDLR, LDLRAD4, LEMD2, LETM1, LGALS3BP, LGR4, LHFPL2, LIAS, LIFR, LIMA1, LIMK1, LIN7B,
LIN9, LMAN1, LMBR1, LMF2, LMNA, LMNB2, LMO3, LMO4, LNPEP, LNPK, LOC128125816, LONP1, LONRF1, LONRF2, LPGAT1, LPIN2, LRFN1, LRIG1, LRP11, LRP1B, LRP4, LRRC1, LRRC3B, LRRC40, LRRC41,
LRRC7, LRRC8E, LSM11, LSM12, LSM14A, LUC7L3, LUM, LY75, LYPD3, LYPD6, MACF1, MADD, MAGED1, MAGED2, MAGI2, MAGI3, MAML1, MAN1A2, MAN1C1, MAN2A1, MAN2C1, MAP1B, MAP2, MAP3K1, MAP3K10,
MAP3K3, MAP4, MAP9, MAPK8IP1, MAPK8IP3, MAPK9, MAPRE1, MARCHF1, MARCHF3, MARCHF6, MARCHF7, MARF1, MARK1, MARS1, MARVELD1, MAST1, MAST2, MAST4, MAT2A, MAT2B, MATN2, MBNL3, MBOAT2, MBOAT7, MCHR1,
MCM3AP, MCM8, MCTS1, MCUR1, MDGA1, MDGA2, MDH2, MDN1, ME1, MECOM, MED12, MED13L, MED14, MED17, MED28, MEF2C, MEIS1, MEST, METTL3, METTL4, METTL8, MFAP1, MGAT1, MGAT4B, MGAT4C,
MICU1, MIDEAS, MIER3, MIGA1, MIPOL1, MLXIP, MMAA, MMGT1, MMP24, MMS19, MMUT, MNT, MOB1A, MON2, MORC2, MPDZ, MPHOSPH8, MPI, MPRIP, MPV17, MPZL2, MRAS, MRFAP1, MRPL10, MRPL50,
MRPL58, MRPS10, MRPS15, MRPS18B, MRPS27, MRPS35, MRTFA, MSANTD3, MSH3, MTARC1, MTCH1, MTCL1, MTCL2, MTM1, MTMR10, MTMR6, MTMR7, MTREX, MTRF1, MTSS1, MTSS2, MUC20, MUC6, MYB, MYBL1,
MYCBP2, MYCL, MYH10, MYH9, MYL12A, MYLK, MYO10, MYO16, MYO19, MYO5A, MYO5C, MYRIP, MYT1L, NAA30, NAA35, NAGK, NAMPT, NAP1L1, NAP1L2, NAP1L4, NAPEPLD, NARF, NAT14, NAV2, NAXD,
NAXE, NBEAL1, NCBP1, NCDN, NCEH1, NCLN, NCOA3, NCOA4, NCOR2, NDOR1, NDST1, NDUFAF2, NDUFS1, NDUFV2, NECTIN2, NEDD4L, NEFM, NEK7, NELFB, NELL2, NEO1, NETO2, NEURL1B, NEURL4, NF1,
NFAT5, NFE2L1, NFE2L3, NFIX, NFKBIZ, NFS1, NFX1, NGDN, NHEJ1, NIBAN1, NIN, NIPA1, NIPA2, NIPBL, NKX3-2, NLK, NME1, NME1-NME2, NME7, NMT1, NNAT, NNT, NOG, NOLC1, NOMO3,
NONO, NOTCH2, NOTCH3, NPEPPS, NPNT, NPRL3, NPTX1, NPTXR, NQO2, NR2C1, NR2C2, NR2C2AP, NRARP, NRBP1, NRP1, NRP2, NSL1, NSMCE1, NT5C3A, NT5DC2, NT5DC3, NT5E, NTM, NTNG1, NTRK3,
NUCKS1, NUDCD3, NUDT10, NUDT21, NUDT22, NUP155, NUP160, NUP188, NXPH2, NYAP1, NYAP2, OBSCN, ODR4, OGA, OGDH, OGT, OPA1, OPRD1, OPTN, OR2L13, OS9, OSBP2, OSBPL11, OSBPL3, OSBPL6,
OSGIN2, OSMR, OSR2, OSTC, OSTM1, OTUD5, OTUD7B, OTULIN, OTULINL, OXR1, OXSR1, P2RY2, P3H4, P4HTM, PABPN1, PAFAH1B3, PAIP2, PAK6, PAM, PANK3, PANK4, PAPPA, PARL, PBK, PCBP1,
PCBP2, PCDH11Y, PCDHGA1, PCDHGA10, PCDHGA11, PCDHGA12, PCDHGA2, PCDHGA3, PCDHGA4, PCDHGA5, PCDHGA6, PCDHGA7, PCDHGA8, PCDHGA9, PCDHGB1, PCDHGB2, PCDHGB3, PCDHGB4, PCDHGB5, PCDHGB7, PCDHGC3, PCDHGC4, PCDHGC5, PCLO, PCM1,
PCNP, PCYOX1, PCYOX1L, PDCD10, PDCD4, PDE1B, PDE1C, PDE4A, PDE4B, PDE4D, PDE8A, PDGFD, PDIA3, PDK4, PDLIM1, PDLIM5, PDS5A, PDXK, PDZD2, PEAK1, PEG3, PELP1, PEMT, PEX1, PEX5L,
PFAS, PFKP, PGAP4, PGM1, PGM2L1, PGM3, PGP, PGPEP1, PGRMC2, PHACTR1, PHACTR2, PHC2, PHF2, PHF20, PHF21A, PHF3, PHLDB1, PHLPP2, PHTF2, PHYH, PI15, PI4KA, PI4KB, PIANP, PIAS1,
PIAS4, PICALM, PIGB, PIGS, PIGX, PIGZ, PIH1D2, PIK3CB, PIK3R1, PIK3R3, PIP5K1B, PITRM1, PKM, PLA2G15, PLA2G4A, PLCE1, PLD3, PLD5, PLEKHM1, PLK2, PLK4, PLPP1, PLPPR1, PLRG1, PLTP,
PLVAP, PLXDC2, PLXNA2, PNMA8A, PNO1, PNRC2, PODXL, POGK, POGZ, POLE, POLH, POLK, POLR1A, POLR1C, POLR1F, POLR3C, POM121C, PPARG, PPFIA2, PPIL1, PPM1F, PPM1H, PPME1, PPP1CB, PPP1R16B,
PPP1R9A, PPP2CA, PPP2R2A, PPP2R2B, PPP2R2C, PPP2R3A, PPP2R5E, PPP3CA, PPP4C, PPP4R1, PPP4R3B, PRDM10, PRDM16, PREX2, PRICKLE1, PRICKLE2, PRKAA2, PRKAB2, PRKCA, PRKCB, PRKDC, PROSER3, PROX1, PRPF3, PRPF38B,
PRR12, PRR14L, PRRG1, PRRT2, PRUNE2, PRXL2C, PSAP, PSD3, PSMC6, PSMD10, PSMD2, PSME4, PSMG1, PTCD3, PTEN, PTER, PTGES, PTOV1, PTP4A1, PTP4A2, PTPN1, PTPN14, PTPN23, PTPN4, PTPN9,
PTPRA, PTPRB, PTPRG, PTPRJ, PTPRK, PTPRM, PTPRO, PTPRR, PTPRZ1, PUDP, PUM1, PUM2, PUM3, PUS7L, QRICH1, QSOX1, RAB11FIP4, RAB30, RAB3IP, RAB5C, RAB6A, RABEP1, RABGGTA, RAD23B, RANBP1,
RAP1GDS1, RAP2A, RAP2B, RAPGEF2, RAPGEFL1, RARS1, RASAL1, RASAL2, RASGRP1, RASGRP3, RASL11B, RASSF1, RASSF3, RAVER2, RB1CC1, RBAK, RBBP6, RBFA, RBL1, RBM10, RBM14, RBM14-RBM4, RBM18, RBM25, RBM26,
RBM27, RBM27-POU4F3, RBM28, RBM33, RBM39, RBMS2, RBSN, RC3H2, RCAN2, RCBTB2, RCC1L, RCOR3, RDH11, REEP1, REEP3, REL, RELN, RERE, RESF1, RETREG3, REV1, RFX5, RGCC, RGMA, RHNO1,
RHOA, RHOBTB1, RHOBTB2, RICTOR, RIF1, RIMS1, RINT1, RIOX2, RIT1, RMND5B, RNF103-CHMP3, RNF126, RNF141, RNF144A, RNF145, RNF146, RNF169, RNF2, RNF31, RNMT, RNPC3, ROCK1, ROGDI, RPL36A-HNRNPH2, RPL7L1,
RPRD2, RPS6, RPS6KA1, RPS6KA4, RPS6KB1, RPUSD4, RRAGB, RREB1, RSPRY1, RTN4IP1, RTRAF, RUSC2, RYR2, SACK1H, SACS, SASH1, SAT1, SAV1, SBNO2, SCAI, SCAMP1, SCHIP1, SCLT1, SCMH1, SCN1A,
SCN1B, SCN2A, SCN2B, SCN3A, SCN8A, SCNM1, SCRG1, SCYL1, SDHC, SEC11C, SEC16A, SEC22A, SEC23A, SEC23IP, SEC61G, SECISBP2L, SELENOT, SEMA3E, SEMA3F, SEMA4C, SEMA4F, SEMA5A, SEMA6A, SENP6, SENP8,
SEPTIN6, SERPINE1, SERPINE2, SERTAD3, SESN2, SESN3, SETD2, SETD3, SETDB1, SF3A3, SF3B1, SGIP1, SGMS2, SGSM1, SGTB, SH3D19, SH3GL2, SH3RF1, SIAE, SIKE1, SIMC1, SIN3A, SIPA1L3, SIRT1, SKIC2,
SLAIN1, SLC10A7, SLC11A2, SLC12A5, SLC1A2, SLC1A3, SLC1A4, SLC22A5, SLC24A2, SLC24A3, SLC24A4, SLC25A14, SLC25A28, SLC25A29, SLC25A36, SLC25A40, SLC27A1, SLC27A2, SLC2A1, SLC2A13, SLC30A6, SLC35A3, SLC35B2, SLC35E3, SLC35F5,
SLC38A1, SLC38A3, SLC39A1, SLC39A6, SLC40A1, SLC41A2, SLC44A2, SLC4A8, SLC5A3, SLC5A4, SLC67A2, SLC6A17, SLC6A8, SLC71A1, SLC7A1, SLC7A11, SLC7A14, SLC7A2, SLC9A2, SLC9A6, SLC9A7, SLFN13, SLITRK2, SLK, SLTM,
SLU7, SMAD2, SMAD4, SMAD7, SMAP1, SMARCA2, SMARCA4, SMARCA5, SMARCC2, SMCR8, SMG1, SMG6, SMIM14, SMIM5, SMOC1, SMYD5, SNAP29, SNAP47, SNAPIN, SND1, SNN, SNTG1, SNX10, SNX14, SNX27,
SNX5, SOAT1, SOCS3, SOD2, SORL1, SOX4, SP3, SPARC, SPAST, SPDL1, SPG11, SPIN1, SPOCK2, SPPL2A, SPPL2B, SPRED1, SPSB3, SPTAN1, SPTLC1, SPTY2D1, SRGAP3, SRI, SRP54, SRP72, SRPK1,
SRPK2, SRPRB, SRRM3, SRSF11, SRSF2, SRSF8, SS18L1, SSBP1, SSBP2, SSH3, SSR4, SSU72, SSX2IP, ST18, ST3GAL6, ST6GALNAC5, ST8SIA3, STAB1, STAT3, STIM1, STK35, STK38, STK38L, STRN, STRN3,
STRN4, STT3A, STT3B, STX10, STX16, STX17, STX1B, STX3, STX7, STXBP5L, SUCO, SUPT5H, SUPV3L1, SURF4, SUV39H1, SUV39H2, SV2C, SVIL, SWAP70, SYBU, SYDE2, SYN1, SYNE1, SYNE2, SYNJ1
